Organism: Aspergillus nidulans FGSC A4
Source: Gene Ontology annotations
Aspect: molecular function
Evidence codes: IBA biological aspect of ancestor; IEA electronic annotation

Genes annotated directly (1):
- sur2 (sphingosine hydroxylase): enables, IBA; IEA

GO term: sphingolipid C4-monooxygenase activity
Catalysis of the reaction: a dihydroceramide + 2 Fe(II)-[cytochrome b5] + 2 H+ + O2 = a phytoceramide + 2 Fe(III)-[cytochrome b5] + H2O.
Identifier: GO:0102772
Parent terms: is a oxidoreductase activity, acting on paired donors, with incorporation or reduction of molecular oxygen, another compound as one donor, and incorporation of one atom of oxygen
